Compound: PD230359
Species: Homo sapiens
Database: Probes & Drugs

Targets (4):
- FFP: biochemical pActivity 4.05
- FTL (ferritin light chain): biochemical pActivity 4.4
- HTT (huntingtin): biochemical pActivity 6.25
- RORC (RAR related orphan receptor C): biochemical pActivity 5.18
